Disease: peripheral artery disease
Species: Caenorhabditis elegans
Database: Alliance of Genome Resources disease annotations
Description: An artery disease that is characterized by build up of plaque in the arteries that carry blood to your head, organs, and limbs.
Identifier: DOID:0050830
Synonyms: peripheral arterial disease; peripheral arterial diseases; peripheral artery diseases
Parent terms: is a artery disease; is a atherosclerosis; is a peripheral vascular disease
Evidence codes: IEA electronic annotation

Associated genes (10):
- npr-7 (G-protein coupled receptors family 1 profile domain-containing protein): marker via orthology, IEA based on NPY1R (Hsa), NPY5R (Hsa)
- npr-11 (Putative neuropeptide Y receptor 11): marker via orthology, IEA based on NPY1R (Hsa)
- gap-2 (Ras GTPase-activating protein gap-2): implicated via orthology, IEA based on DAB2IP (Hsa)
- trpa-1 (Ion transport domain-containing protein;Transient receptor potential cation channel subfamily A member 1 homolog): marker via orthology, IEA based on Trpa1 (Rno)
- srp-2 (Serpin domain-containing protein): marker via orthology, IEA based on SERPINE1 (Hsa)
- mthf-1 (putative methylenetetrahydrofolate reductase (NADPH)): implicated via orthology, IEA based on MTHFR (Hsa)
- npr-8 (G-protein coupled receptors family 1 profile domain-containing protein;putative G-protein coupled receptor npr-8): marker via orthology, IEA based on NPY5R (Hsa)
- npr-6 (G-protein coupled receptors family 1 profile domain-containing protein): marker via orthology, IEA based on NPY2R (Hsa)
- npr-12 (G-protein coupled receptors family 1 profile domain-containing protein): marker via orthology, IEA based on NPY1R (Hsa)
- srp-8 (Serpin domain-containing protein): marker via orthology, IEA based on SERPINE1 (Hsa)
